# abnormal development of cilium

Organism: Xenopus laevis
Source: Xenbase phenotype annotations

An abnormal development of the cilium.

Genes whose perturbation gives this phenotype (1):
- cfap206.L (cilia and flagella associated protein 206 L homeolog): CRISPR PMID:32376681

Identifier: XPO:0132317
